# left ventricular cardiac muscle tissue morphogenesis (GO:0003220)

Organism: Homo sapiens
Source: miEAA, GO Annotations indirect mature

microRNAs (92):
hsa-miR-548t-5p, hsa-miR-5582-3p, hsa-miR-224-5p, hsa-miR-8076, hsa-miR-301a-3p, hsa-miR-6715a-3p, hsa-miR-4295, hsa-miR-4668-5p, hsa-miR-3661, hsa-miR-670-3p, hsa-miR-4799-5p, hsa-miR-199a-5p, hsa-miR-452-5p, hsa-miR-6867-5p, hsa-miR-449b-5p, hsa-miR-34a-3p, hsa-miR-182-5p, hsa-miR-551b-5p, hsa-miR-335-5p, hsa-miR-27a-3p, hsa-miR-203a-3p, hsa-miR-548f-5p, hsa-miR-145-5p, hsa-miR-144-5p, hsa-miR-93-5p,
hsa-miR-1468-3p, hsa-miR-106b-5p, hsa-miR-513a-5p, hsa-miR-155-5p, hsa-miR-205-5p, hsa-miR-20a-5p, hsa-miR-125a-5p, hsa-miR-183-5p, hsa-miR-1260b, hsa-miR-4783-5p, hsa-miR-146a-5p, hsa-miR-616-5p, hsa-miR-154-5p, hsa-miR-888-5p, hsa-miR-17-5p, hsa-miR-548x-5p, hsa-miR-371b-5p, hsa-miR-302a-5p, hsa-miR-519c-3p, hsa-miR-106a-5p, hsa-miR-449a, hsa-miR-20b-5p, hsa-miR-483-3p, hsa-miR-25-3p, hsa-miR-526b-3p,
hsa-miR-548c-3p, hsa-miR-421, hsa-miR-5701, hsa-miR-574-5p, hsa-miR-144-3p, hsa-miR-130b-3p, hsa-miR-548aj-5p, hsa-miR-519a-3p, hsa-miR-548aw, hsa-miR-125b-5p, hsa-miR-4528, hsa-miR-373-5p, hsa-miR-548g-5p, hsa-miR-6891-3p, hsa-miR-6715b-3p, hsa-miR-92a-3p, hsa-miR-19b-3p, hsa-miR-19a-3p, hsa-miR-31-5p, hsa-miR-186-5p, hsa-miR-574-3p, hsa-miR-548az-5p, hsa-miR-204-5p, hsa-miR-34a-5p, hsa-miR-3666,
hsa-miR-6072, hsa-miR-8062, hsa-miR-519d-3p, hsa-miR-27b-3p, hsa-miR-616-3p, hsa-miR-130a-3p, hsa-miR-301b-3p, hsa-miR-26a-5p, hsa-miR-6731-3p, hsa-miR-519b-3p, hsa-miR-454-3p, hsa-miR-933, hsa-miR-34c-5p, hsa-let-7c-5p, hsa-miR-18a-5p, hsa-miR-631, hsa-miR-548au-3p
